CASGID syndrome
Mus musculus, Alliance of Genome Resources disease annotations

A syndrome characterized by an elevated glutamate to glutamine ratio and impaired intellectual development with the variable features of infantile cataract, skin abnormalities, seizures, and progressive spastic quadriplegia that has material basis in heterozygous mutation in the GLS gene, which encodes glutaminase, on chromosome 2q32.

Identifier: DOID:0061156
Synonyms: CASGID; infantile cataract, skin abnormalities, glutamate excess, and impaired intellectual development
Parent terms: is a autosomal dominant disease; is a intellectual disability; is a syndrome; is a cataract; is a Skin Abnormalities; is a amino acid metabolic disorder
Evidence codes: IEA electronic annotation

Associated genes (1):
- Gls (glutaminase): implicated via orthology, IEA based on GLS (Hsa)
